# 15681518-Figure2

Organism: Homo sapiens
Source: Enrichr library GeneSigDB
Set type: gene signatures transcribed from tables of published papers
Resource: https://pubmed.ncbi.nlm.nih.gov/22110038/

Genes (48):
ACOT12, AGL, AL117692.1, ALG2, APPBP2, BNIP3, CAMTA1, CASP2, CDC42EP4, CLCA1, COL1A1, COX6C, DBR1, DLX2, ENO2, FAM8A1, FCGRT, FN1, GABARAPL1, GNAQ, HLA-C, IL4R, INPPL1, ISG20L2, ITIH1,
LDHA, LOX, MAP2K4, MYO1B, NEB, NFATC3, NPM1, PRPSAP2, PSAP, PSME1, PTAFR, SERPINB1, SIAH2, SLC25A40, SMARCA4, SPARC, STBD1, TIMP3, TNC, TPI1, TXN2, UFD1, UGCG

Study: PMID:15681518
